GO term: integrin alpha4-beta1 complex
Species: Mus musculus
Database: Gene Ontology annotations
Description: An integrin complex that comprises one alpha4 subunit and one beta1 subunit.
Identifier: GO:0034668
Synonyms: alpha4-beta1 integrin complex; VLA-4 complex
Parent terms: is a integrin complex
Aspect: cellular component
Evidence codes: IBA biological aspect of ancestor; IEA electronic annotation; ISO sequence orthology

Genes annotated directly (3):
- Emilin1 (elastin microfibril interfacer 1): part of, IEA; ISO
- Itga4 (integrin alpha 4): part of, IBA; ISO
- Itgb1 (integrin beta 1 (fibronectin receptor beta)): part of, IEA; ISO
